Organism: Drosophila melanogaster
Source: TFLink, small- and large-scale evidence (part 1 of 2)

Targets (3719):
eEF5, NHP2, CG7523, Exn, Dhpr, AstA-R1, CG1951, CG32196, inaE, pzg, Nsf2, Mpc1, Sf3b2, CHKov1, La, CG43229, CT19744, GABPI, CG4935, Ndf, Asciz, dx, SdhC, CG33941, CG5359,
Pgd, spirit, PIG-X, CG1265, EndoA, Pask, CG14671, Su(z)2, CG17271, CG15390, CG4074, Rpp20, CG12617-RA, TBPH, scra, pho, Sarm, Arpc3A, CG14322, cpo, CG33977-RA, Ge-1, CycA, CG5558, foxo,
U2A, MFS10, atms, Mcm3, atl, Sec31, AIMP1, Ppcdc, Pax-RF, Kdm4A, l(2)k05819-RB, CG5886, CG14968, mdy, Sps2, CG3764, CG10512, Neos, CG4186, Kots, RpL10, CG31793, CG31886, Kdm5, CG17646,
CG5174, Arl4, RpS18, sxc, cyr, stl, Idh, CG32107, CG11409, CG8185, Pfdn5, Ant2, Polr2I, fry, CG33714-RA, l(1)G0289, phtf, galla-1, msi-RB, CG42321-RH, CG4294, CG1809, Prestin-RA, GlnRS, tun,
Larp4B, Prx2, CG42554, Lac, CG1607, CG3164, app, CG4927, CG10738-RA, Chchd3, mio, aPKC, CG8001, Nufip-RA, CG6470, CG31109, CG1227, Vm32E, CG13766, bol, Osi8-RA, CG43191, CG3603, prd1, tow,
CG32955, Exo70, CG8569, CG2926, emc, wol, SamDC, Cftr, CG8176, CG34200, vls, btd, CG15908, Rip11, unc-119, Tollo, Rpt4, RNASEK, alpha-Catr, ttk, Tsc1, CG7849, CG3726, CG6766, Dcr-2,
CG41623-RA, Syn2-RE, tra, Dlic, Rpt4-RA, Tob, CG8388, Kat60, CrebA, CG14903, MetRS-m, Targ3, ckn, Mco4, CG31759, fiz, DAAM, Srp54k, CG33170, mge, COX5B, CG30091-RA, magu, l(3)psg2, mRpS16,
Or71a, ldbr, CG42536, ZnT63C, Hakai, CG8642, nxf4, l(2)05714-RB, Spt7, CG9784, RecQ5, crp, Adgf-A2, IFT43, Rpn1, mib1, feo, fz2, Not3, CG10353, HisCl1, Spn77Bb, Ndc1, Bx, RpS30,
CG13917, tara, unc-13-RC, mRpS30, Slbp, CG45544, CG5854, cact, CRMP, Nup93-1, Axs, CG17652, ush, His3, porin, S6KL, cdm, Nadk1b, fra-RA, nebu, skpB-RA, PNPase, Rgk2, CG8671, ND-MWFE,
CG42663, CG3776, CG30380, ERp44, jing, MCU, CG5004, hppy, lectin-24Db, EcR, mthl15, 14-3-3epsilon, CG1812, RAF2, CG1316, Su(var)2-HP2, Nph, Secp43, DCTN3-p24, CG15561, CG31038, Prosbeta1, Anp32a, AQP, Toll-7,
l(2)gl, Cnot4, Elp6, gammaTub37C, CG43658, ida, Wwox, EMC10, foi, CG11723, RpS3, CG6511, alphaTub84B, cort, CG5500, FoxK, Pop5, Rcd-1, Pp2B-14D, CG14990-RA, CG14235-RA, Miro, mfas-RG, scny, Su(Tpl),
CG34033, CG3703, CG8010, cos, CG33635, CG15601, CHMP2B, CG14414, dm1, RhoL, Nup153, Apc, eco, CG17834, Rab23, CG9902, Tbcd, Hers, r-l, mRpL50, kdn, Rtnl1-RD, NdufA3, CG15742, Spindly,
nop5, CG8600, Six4, CG14220, CG2608, CG14074, Hydr1, sina, CG43317, CG3919, dah, CG2887, Pvf2, Efa6, Nab2, CG31041, Fhos, Mob4, GLaz, CG32016-RC, Cnx99A, CG9674, Kyat, Rif1, Ufc1,
RpL8, armi, Pgant6, Vps20, nudC, Sec61alpha, CG7289, solo, mthl2, Rpt6, Fkbp12, CG1492, CG17681-RA, CG14207-RA, CG6656, hwt, RpS11, dod, jvl, CG12935, CCT2, Spt, Mov10, Spn88Ea, spn-A,
Ankle2, CG42380, Cep135, ATPsynO, mRpL11, CG7477, CG11601, CG17734-RB, Mvl, Ptp4E, Dg, MFS3, OstDelta, Ent1, IP3K1, CG4080, Ahcy, Lsd-1, PAN3, CG15528, SERCA, Ipk1, Psf2, CG14969, Atg18b,
zfh1, Cpr62Ba-RB, CG17681, lace, Tlk, COX8, Cypl, CG8173, UQCR-C1, CG6465, CG5273, CG42340, Nup62, CG17816, sima, QIL1, LeuRS-m, CG9107, Zyx, vib, SdhB, CG16717, tlk-RC, Isha, CG31798,
Cul4, ATPsyngamma, CG17721, Pde9, exu, CG6961, Eb1, Gnf1, emb, Ube3a, Mnn1, Imp, Cdc27, ppan, Tbc1d22, Bsg, Ripalpha, aux, CG5292, CG34163, CG14309, CG14907, Ptp4E-RC, CG15891-RA, CG7272,
tef, Snp, RpL15, mod(mdg4), CG5274, EMC5, CG30381-RB, CG6294, px-RC, Thd1-RA, Dph4, sgg, CG14478, TM9SF4, Rfk, simj, Syp, CG3419, CG15120, Treh, Mst36Fa, mbc, CG8478, PolrMT, RpL21,
Ent2, Cerk, Rab4-RB, Tapdelta, CG32061, Ada2b, MEP-1, mtgo, CG43739, CG13560, tmod-RC, lectin-28C, CG2931, ITP, ena, arr, CG9084, CG7627, CG33635-RA, CG33958, HtrA2, Ubc4, CG11779-RB, Claspin, CG5953,
Task7, Serinc, SpdS, KrT95D, SdhBL, msk, Debcl, Alg10, CG4627, Poc1, Clic, CG17746, MED31, gny, ATP7, ps-RK, CG12121, CG12765-RA, CG31100, CG8818, Tsp39D, Nup188, Fer1HCH, by, Trpgamma,
CG16908-RA, CG17264, cdi-RA, mEFTs, Dmtn, CG11714, Usp15-31, mthl14, Mtap, NSD, Drice, CG13339, CG42372-RA, Nup154, Golgin97, CG42371, CG3038, CG15706, spidey, udt, Sas10, PGRP-LF, glec, CG3808, eIF1,
Arp3, p120ctn-RA, RpL23, RpS19b, Tctp, PlexB, Nadk2, CG10584, Chpf, CG32982, CG12929-RB, CG42260, goe, Dyrk3, PolE1, CG11791, Scgbeta, CDase, RpS14a, CG2082, Syx16, CG46311, Nopp140, Sbds, IFT57,
bbx, RpS19a, blot, bug, CG9467, tefu, Pen, Pex16, CG13667, dup, Sbf, CG7379, CG8243, CG30091, RhoGAP18B-RD, Tgi, Srrm1, CG6983, tna, GLaz-RA, pre-mod(mdg4)-AB, crm, CalpB, Sema5c, msi,
Kank, pre-mod(mdg4)-X, CG18766, Hmt4-20, rux, CG6583, CSN6, ph-d, bchs, FRG1, Akap200, hpo, CG3505, ras, Ku80, klar, Pus1, SAK, glu, CG12848, dwg, alph-RE, Sap-r, CG14965, robo-RB,
GYC, CG16787, CG17019, path, Tim17b, CG14762, brn, dlp, PCNA2, zda, ninaB, CG32717-RA, CG7049, SRPK, Ir76a, UQCR-Q, RnrL, stil, CG6805, Taf3, CG16751, Npc2b, CG13319, trsn, Fdh,
Dtwd2, SsRbeta, Rexo5, JhI-21, CG10959, kug, mthl10, Lap1, TM9SF3, sowah, Dcr-2-RA, CanB, CG7728, CG15892, Prosalpha5, B52, Hmgs, larp, SCaMC, lin, CG42313-RA, CG1116, CG12211, CG33465-RB, Mtpalpha,
RpL7A, JMJD7, tum, BORCS6, CG11870-RC, CG1513, Ada, CG3902, Dref, ATPsynD, Rnf11, CG43072-RA, bam, dpr20, LanB1, Hr39, CG42239-RA, CG30100, Usp7, bon, CG18815-RA, Orcokinin, ctp, PTP-ER, SRPK-RA,
CG12112, ACAT, CG8281, mRpL14, 1, CG13339-RA, spdi, Klp98A, Ccm3, Cyt-b5-r, CG14200, Mgat1, CG9932, Myt1, mRpL2, CG34290, CG31715, Tom40, Gp150, pAbp, SerT, nmd, mats, CG7878, Kul,
lbk-RA, CG4424, CG5068, Gli, CG4596, pre-mod(mdg4)-W, CG8054, CG30346, CG13551, lectin-22C, Nup98-96, park, Vinc, Gug, step, Uev1A, Tdg, Tsp42Ed, Adi1, Sps1, tud, Mul1, pk, bcd, brun,
twz, CstF50, sqz, gpp, CG30015, Rlip, gukh, CG31038-RC, NC2alpha, betaTub56D, CG15484, Csp, Psf3, mfrn, Alg3, CG8500, SRPK-RC, Pc, CG10859, CG13398, l(2)k04810, smg, thoc6, CG6094, ZIPIC,
BCAS2, or, sals, sesB, CG2972, CG33172, nrv2, RpS28b, CG15460-RB, Afg3l2, CG7785, Polr3E, Tbc1d8-9, Tpi, nej, Paf-AHalpha, CG34347, tok, pgant10, Cdk5, CG33144, Su(var)2-10-RI, CG42724, Jon65Ai, ATP8A,
CG34199, l(3)80Fg, D19B, nolo, kuz, Task6, Magi, Cad87A, Top3beta, qm, CG7044, CG2186, Hcf, fax, L, CG11125, CG11872-RA, Pcyt1, Pmi, CG4259, Unr, Taf6, CG3894, Pdk1, CG6195,
BCL7-like, CG33969, Dgat2, Tom70, bbg, Ppt2, CG1637, Naxe, CheB42c, fs(2)ltoPP43, CG9798, psq, dikar, CG17574, RpL27A, Fancd2, NetA, CG1648, Drat, alpha-catenin-related-RA, Spn28Db, Irk3, GatA, Ubr1, CtsL4,
CG33228, grsm, CG32483, Coq6, CG5934, CG8446-RE, CG18081, CG3408, osi, mia-RA, CG9706, Ada3, Cdk12, wac, CG15930, Pi3K68D, CG9986, CG6321, CG9839, Lk6, Papss, vimar, CG42496, Rca1, daed,
CG8468, CG34001, CG11658, MED19, CG30020, Pfdn1, CG16888, Meltrin, CG32584, Remo, CG33947, Gdh, cN-IIIB, omd, CG3652, timeout, NiPp1, Rtf1, Mgat2, Hsc20, tai-RA, CG31195, Gprk1, CAHbeta, dro6-RA,
Ect3, pre-mod(mdg4)-AE, FER, CG15386, Osbp, CG42775-RA, CycJ, kra, prage, SelG, CG11883, cpa, SF2, Snoo-RD, CG32638, mub, CG14982, jp, CG10165, RhoGEF3, CSN3, COX7C, c(3)G, RpLP2, TpnC73F,
Rho1, Agpat1, Idh-RC, for, Usp16-45, Pax, CG4210, CG34355, CG30379, Unc-115a, Gip, klu, Spec2, dre4, mfas, siz, Prx6a, RIC-3, ImpL2, CG5913, CG10260-RB, crok, sea, RpS15Aa, CG42788,
Mpcp2, Egm, shn-RC, Tnks, exo84-RA, CG31493, CG7458, CG6443, sba, RpL35A, Impbeta11, Syngr, Psi, COX7A, c12.2, Crtc, sdt, CG1632, drk, Pino, puc, Mipp2, Lasp, form3, CG33679,
CG7394, CG30001, CG3847, Ric, fra, CG33465, Klp31E, Mmp1, CysRS, pre-mod(mdg4)-Y, RpL34b, Orc1, Nrx-1, gdl, CG44303, CG3386, Tango5, mRpS33, zetaCOP, CG10232, mIF2, Mur11Da, Fancm, Elp2, polo,
plum, CG34288, unc, Sec61gamma, RapGAP1, CG9875, Atg3, CG32022, CG45092, mri, RpL22, Alas, Adck1, CG5676, jet-RA, RpS23, Rad51D, gh06087, CG15514, Xpac, ATPsyndelta, CG32547, Tpr2, CG40045, sky,
Tbcc, Sil1, PDCD-5, Itgbn, frj, bic, Sec63, CG10931, bbc, cue, Ufd4, Sam-S, CG15335-RB, Tak1, tzn, Prip, CG6329, dmGlut, Spc25, RpL30, CG8677, mTTF, CG7871, pths, BcDNA.GH08789,
Rab1, rut, BTBD9, CG3165, mgl, heca, CG11638-RA, CG6785, clu, lqf, CG6791, Lar, Upf2, SppL, Su(var)2-10, Trmt6, CG4293, D1, CG6686, CG18528, CG32409, lawc, Nhe3, Calr, sec24-RA,
CG3226, DCTN5-p25, Nufip, GstE12, Tbce, ksh, Ugt316A1, Atg5, Suv3, CG4975, Larp7, Exo84, Bgb, Nnk, VhaAC39-1, Sou, RpS29, ro, CG34231, Ero1L, Snoo, apt, Syt14, GXIVsPLA2, Vamp7,
svr, CG9018, Adgf-A, Cortactin, jar, twit, Sirt2, Lim1, Prosbeta5, RpL24, tmod-RA, CG3735, CG15117, BuGZ, RpL14, CG34339-RB, CG32306-RD, CG42709, Rheb, CG15445, Mekk1, CG6282, CG7156, PIG-B, Pde8,
CG5355, CheB93a, CG30096, Ykt6, CG14321-RA, CG8321, CG8064, eEF1gamma, HP1c, ebi, Map205, CG4318, OXA1L, Gbeta76C, mld-RA, Fem-1, EMC7, eEF2, HemK1, Hasp, sog, Trx2, CG3420, Galphai, Sos,
CG5290, CG11786, CG34133, Tis11, bsf, Arts, UK114, CG31279-RB, CG33981, AdipoR, CG6023, Cyp4e2, cib, CG32554, Ufl1, neur, Rnp4F, Uba3, Hacd2, Boot, CG17219, a10, CG18259, alpha-Man-IIb, pbl,
Pex14, eRF3, Crk, AIMP2, CG32473-RC, Polr2A, CG7006, CG3040, spg, Ntf-2r, Ogdh, Qsox1, Nipsnap, CG6923, drongo-RE, CG43190, Trc8, CG13876, pain, kuk-RB, CycC, Setd3, kay, sip2-RC, Gtpx,
plu, CG17838-RE, SC35-RB, SLC5A11, pre-mod(mdg4)-V, CG4278, Adss, Atg9, Atg6, CG7275, Bet3, CG8765, Cpsf160, ox, CG13928, IntS14, loco, CG8249, CG4970, CG12863-RA, CG10444, CG5377, CG5715, CG12219, Pgant9,
CG32066, CG32107-RA, Hel89B, CG9967, CG33272, CG9641, Atg13, caps, mRpL34, ppk5, Dlg5, Alp1, kis-RA, row, Gp150-RC, CG8675, CG44088, CG6299, PPP4R2r, CG6333, Hs6st, ReepB, Mms19, Sry-alpha, His3.3B,
dbeta3GnT, E(bx), Fmr1, CheB42c-RA, ACXD, CG5877, CG31729, CG6324, CG12974, CG5087, mRpS35, Dhrs4, Sbat, Mo25, dnr1, mfas-RK, Br140, CG32812, ZAP3, Sld5, AnxB9, LanB2, Eip78C, CG8620, CG18343,
TM4SF, CG15715, ssp2, AnxB11, Capr, cindr, mbt, CG6847, VhaPPA1-1, Hrb87F, Pstk, CG42260-RA, mia, dpr6, Pgi, Trissin, wek, RhoGAP54D, shrb, Lmpt, CG15025, Gk1, PGRP-LD, Coprox, CG1663,
CG8924, CG7101, RpL9, RpL26, Pfrx-RA, NLaz, CG34021-RA, pes, bves, ND-B14.5A, GLS, Rcc1, Dif, sip2-RD, ImpE3, Pak, Ten-m, Pomp, blw, Cht2, pre-mod(mdg4)-U, RpS4, rdgBbeta, Ziz, Su(var)2-10-RG,
Arv1, RabGGTa, ClpP, CG11906, CG7943, Gdap1, CG34317-RA, myd, CG5131, msn, cbt, CG12746, eIF2alpha, CG8020, ash1, EMC4, Dgkepsilon, CG16936-RA, ND-PDSW, MED26, Hr78, Fam92, Psa, sty, Rsph1,
RpL18A, CG42389-RG, su(w[a]), Mettl3, rump, nuf-RB, Nup44A, CG33256-RA, Coq2, CG15814, Trl, CG31998, Mdh2, Lnk, Charon, Ets21C, CG9536, Prp38, Pfrx, CG12713, CG10332, CYLD, Manf, BcDNA, Nedd4,
ago, Lipt1, CG4678, Caf1-105, CycB, CG31998-RA, anox, blot-RC, sgl, Pxt, CG12194, vih, CG5946, CG3663, Ndc80, edl, Pli, Gem4b, CG7737, NAT1, CG2991, CG3036, Leash, EndoB, AcCoAS,
Eaf6, CG8939, Myc, CG33558-RA, phr6-4, CG33177, Drsl6, P5cr, c12.1, Eh, CG12929, tai, CG15435, lmgA, yki, ptc, Haspin, CG4119, Tsp86D, dmrt93B, MFS18, CycD, CG34021, Caf1-55, CG15213,
Dh44, DppIII, Rbm13, ric8a, MnM, fipi, CG31688, l(2)k09913, CG8861, PlexA, Grip, sp3, Vang, Bub1, Agps, CG3609, NaCP60E, Psc, plx, mRpL22, Mi-2, CG11095, Sec71, Wdr82, CG32767-RB,
CG6707, RpL32, Mgat3, CG33691-RB, Cdk5alpha, CG13032, Arpc4, Mkp3, CG4313, galla-2, CG14907-RB, chb, MED23, Dic1, CG3662, Pglym78, rogdi, Rab6, Prx4, egg, Gtp-bp, CG45071, CG18599, PolI, nrv1,
CG1628, CG11597, UQCR-11, Pex19, eIF3f1, bl-RB, Dp1, unc-13-RB, CG7997, TppII, Sar1, CG9775, p53, CG2865, HLH4C, CG43155, ND-B14.5B, CG17370-RC, Rbfox1, Ufd1, CG43062-RA, Ntf-2, dpr2, Dscam1, Dyb-RC,
Dlip3, CheB93b, CG11777, bwa, CG34054-RA, CG42495, Vps33B, Hexo2, Spps, CG14795, Dhc64C, CG5466, yps, sdt-RB, Pex1, CtsL1, rols, CG34164, CG34033-RA, CG43293, Arl2, CG42245-RA, RpL27, tinc, Rcd2,
Tina-1, Sox102F, Tcs5, CG13970, CG33203, Blos4, CG6180, Pex5, xit, CG12702, mnd, TfIIA-S, Lrp4, mys, MFS17, Rpi, Df31, Ugt49B1, ap, usp, CG12766, Agpat4, CG5196, CG33170-RA, bark,
beag, Ppa, e(y)3, CG10581, Tbc1d15-17, BthD, Invadolysin, CG6340, cert, Mbs, Smyd4-4, Ak6, sug, bbg-RC, ocm, Pgant1, SkpB, beat-Ia-RA, barr, Axs-RB, fal, CG5445, Cisd2, CG13689, Coq10,
unk, pre-mod(mdg4)-O, ced-6, Ald1, Cyt-b5, cg-RF, eIF2Bdelta, Fkbp59, Tpst, Dim1, kis, KFase, p47, Art4, Bmcp, Dpm3, Polr1E, Rbf2, N, mei-P22, aurA, CG42327, Asx, Sema1a, CG5135,
CG10982, DIP2, Trf2, CG14971, cup, Uck, eIF2Bepsilon, Ltn1, SkpA, Shab, CG42239, Eaf, Fur1, Samtor, CG33228-RA, bai, TTLL15, CG17667-RB, Rab26, ari-1, CG14762-RA, Hmt-1, CG9806, CaMKII, TP53INP,
pyd, Art7, Mps1, nonA-l, CG31441, CG10470, Mitofilin, CG9795, wls, CG43954, strat, modSP, Snx16, CG17209-RC, mRpL53, side-II, Fmo-2, Spn, Srrm234, Jupiter, E2f1, Tom20, Sfp24F, CG34159, lncRNA:CR32368,
CG14135, Ubr3, vari, CG14561, mad2, Septin1, Cks85A, eff, CG5822, RabX6, Mtmr6, CG8187, CG14411, pdgy, Epg5, Naa30A, Psa-RA, Oseg1, ca, YL-1, Dis3-RA, l(2)34Fd, GCS1, Rubicon, RpL17,
jog-RB, CG42535-RA, CG32194, koko-RF, AlstR-RB, CG34001-RA, CG7509, ck, CG12567, CG13707, CG2875, RtGEF, CG2116, CG14210, CG12730, eIF5B, tty, nsl1, nemy, ps, PolA2, l(2)not2, CG13123, PIG-T, CG12288,
frc, CG34345, CG32626-RD, mkg-p, Gpat4, trx, RpS20, Taf2, CG6602, Bdp1, CG11030, Rad23, CG12986, Atg8a, egh, CG1142, RpS10b, Kr-h2, Src64B, cora, Gbeta5, CG17544, brat, CG8837, Nup54,
nst, hdm, mip120, CG2159, Lrpprc2, tweek, CG6922, CG12290, sofe, Nelf-E, CG2519, CG3589, Nepl4, Cip4-RB, Uch-L5, CG12299, CG12863, CG7966, rg, CG11180, wdb, cnc, BcDNA.GH06032, Akr1B, janA,
Gmer, Reg-2, CG6607, Polr1B, CG5510, CG14102-RA, srl, CG2017, Sec10, CG1360, GEFmeso, CG6040, vkg, Men-b, CG17612, cpb, cno, Act5C, Sap47, CG32428-RA, Pdcd4, ORF1, H, fray, SREBP,
Gga, NtR-RA, dnc, Zmynd8, CG13784, CG3918, mRpL1, lbk, Membrin, Galk, woc, eag, CG10195, Ns3, MED15, tsr, STUB1, Su(dx), CG15279, CG7824, CG10171, CG2224, CG6761, CG42336, pre-mod(mdg4)-N,
Dis3, Svil, CG42806-RB, X11Lbeta, CG32195-RA, CG10731-RA, Drp1, CG30484-RA, Nnf1a, SCCRO3, CG4733, hyd, fliI, raw, Sfp26Ad, dhd, Zip99C, CG3358, CG3594, RpL3, CG4806, CG3277, ValRS, ThrRS, Prosbeta2R2,
unc-13, Tektin-C, CG13366-RB, nkd, CG15120-RA, CG8927, Hnf4, MED4, Tsr1, Mdh1, Phs, bin3, CG13084, Naa40, CG11808, SerRS-m, CG9171, CG9281, Cyfip, mbl, CG10565, CG10512-RA, Idgf3, pigs, CG5112,
mRpL30, Eip75B, fsd, CG44194, baz, Past1, kuk, Alg9, Rab9, hyx, Marc, CG32473-RB, PolQ, UQCR-C2, fuz, pck, Ugt302C1, Iyd, lola, CG10962, angel, Aldh-III-RI, CG11980, l(3)mbt, CG11398,
CG15923, kek1-RA, CG4860, Best1, snRNP-U1-70K, CG16804, CG32679-RA, EloC, Atxn7, RfC4, CG11444, dop, UQCR-14, Cdc7, ND-B14.7, CG11811, CG6885, ncd, pyr, eIF3d1, Syx7, pst, CG12567-RE, cni, pre-mod(mdg4)-E

Transcription factor: l(3)mbt (lethal (3) malignant brain tumor)
